Transcription factor: ZNF729 (zinc finger protein 729)
Species: Homo sapiens
Database: ChEA3 tissue library, prostate
Content: genes co-expressed with the factor in samples of this tissue

Co-expressed genes (300):
ZNF98, SMC1B, SSX9P, IQSEC2, CCND1, SSX2, AC010091.1, SLITRK6, SSX3, GRM8, RP11-402P6.15, VIL1, RP11-561N12.2, FAM111B, MAGEC2, CLRN3, SSX2B, AF277315.13, APLN, RP13-16H11.9, ZNF676, PEG10, RGS2, EPHA3, SSX6P,
ALDH3A2, ZNF723, VN1R87P, PRSS41, ANKRD26P1, DDX43P3, GUCY2D, RP11-1E11.1, RP4-725G10.4, MAGEB2, KRAS, ABRACL, RP3-422G23.4, GUCY1A2, AC005307.3, CTAG1B, SRRM3, TPTE, ZNF727, TMT1A, KNOP1P5, CGB2, RP11-1217F2.22, SLC47A1P1, CTAG1A,
RP11-746P2.3, SMPDL3A, ZNF492, NUCKS1, VN1R110P, YBX2, DPEP3, NKX2-5, MAGEL2, CTD-3187F8.6, CSRNP2, PON1, PTMAP5, HSPB1, GRIN2D, IGLVI-56, TM4SF5, RIBC2, CTAG2, CILP2, AC255093.1, JPH3, ZNF681, GFY, RP1-142F18.2,
SV2A, RP11-763B22.7, BMP6P1, HNRNPA1, MLLT10P1, REPS1, GABRB2, TMT1B, DPPA5, CCKBR, IGLVV-58, CR769776.3, GABRA1, HNF4G, TCF15, SGCZ, GPR162, RSL24D1P3, RP11-206L10.17, DOK6, LIG1, RALGPS2, IRX5, LL0YNC03-29C1.1, DBX2,
HBE1, RASA4, POU4F2, PCDH20, NEMP1, CDKN1B, ZNF789, C2CD5, MAGEA4, SPDYC, FAM20B, MLLT10P2, GPR37, ZNF849P, KHDRBS2, AC104073.1, AF146191.6, PXMP2, CBX5, GABRB1, AC255093.2, ZNF716, SLC38A4, ASB9, RBMXP2,
NUF2, GON4L, PAPSS1, AGGF1P10, CGN, RP11-407N17.3, BNIP3P30, IRX3, TMPO, NEK2, NUP133, GUSBP12, IGHV7-81, CRLF1, AVPR1A, RP11-551L14.7, PTH2, EZHIP, RP11-1217F2.19, RBM22P3, VWA5B2, TOMM20, MZT1, IPO9, RBM8A,
RP11-187C18.3, MTND1P14, ALDH5A1, RP13-492C18.2, AP000445.1, PCDHB8, GUSBP10, COX7BP1, DCAF12L2, FOXO1B, HMOX2, IGLVIV-59, RP11-22B23.1, CYP51A1, NUDT21, ZBTB41, TDRD9, TNNI3, NXF2, MSI1, MEIOB, ZNF595, PRSS21, NUP107, ZNF107,
ZBTB10, UCHL5, ICAM5, UNC119B, PARP1, CDK2, HLA-DQB1, RP11-21I4.3, OR8Q1P, PEX1, IGHVII-78-1, KIF5A, RP11-344E13.1, A1CF, RBM22P5, PCDHB17P, OR8A1, ACY3, KIFAP3, CYP2C8, CEP97, NHSL1, ALG10B, RP11-1217F2.17, VN1R85P,
CENPH, ASPM, MTCYBP29, HMGCS1, MFSD6L, CGB1, PPY2P, ZNF730, TPR, DNAJC22, CITED2, PBLD, TM6SF2, MYRF, HNF1A, CA11, RP11-603B24.1, PCDHA13, RTN4RL1, IQGAP3, ALG10, FEM1AP2, TBC1D3JP, RP11-402P6.9, FEM1AP1,
RADX, TLX2, LL22NC03-30E12.13, NCR3LG1, PGGT1B, ZNF678, OR1H1P, EIF4B, MUC13, ADSS1, MDC1, PLEKHF2, RAD51AP1, KRR1, DTL, LIN9, ZNF92, DDX12P, ELOVL6, LMBR1, GXYLT1P3, SIGLEC17P, GTF2I, MTND4P4, FAR2,
ZGRF1, ABCB10, CCSAP, SLC25A15P4, SUDS3, DAZAP2, RRAGD, FAM238B, MTND5P6, CAMK2D, AKAP9, WDR17, CTD-2104P17.1, THAP5, ADGRB1, SOCS2P2, TMED7-TICAM2, SRGAP2B, CTD-2318O12.1, KCNMB4, RP11-746M1.2, SHISA8, TLX1, IDI1, PAN2,
ACBD3, PGAM2, ALDH1L2, SLAIN1, FOXD4, ERLEC1P1, RP11-389C8.1, CYCSP41, AHCTF1, RP11-22B23.2, ZNF93, ZFP62, RASGEF1A, SNAP91, H2AZ2, NRN1, AC114776.1, GXYLT1, NLGN1, KNTC1, RHOT1P1, PLA2G3, C5, ARID3C, RARRES2P11
